# protein deacetylation

Organism: Rattus norvegicus
Source: Gene Ontology annotations
Aspect: biological process
Evidence codes: IMP mutant phenotype; ISS sequence or structural similarity

The removal of an acetyl group from a protein amino acid. An acetyl group is CH3CO-, derived from acetic [ethanoic] acid.

Genes annotated directly (1):
- Sirt2 (sirtuin 2): involved in, IMP PMID:21949390; ISS

Shown not to apply (1):
- Sirt5 (sirtuin 5): involved in, ISS

Identifier: GO:0006476
Synonyms: protein amino acid deacetylation
Parent terms: is a protein deacylation
Child terms with annotated genes: peptidyl-lysine deacetylation (1); tubulin deacetylation (1)
